MP_ABNORMAL_INTERVENTRICULAR_SEPTUM_MUSCULAR_PART_MORPHOLOGY
Mus musculus, MSigDB 2026.2.Mm, Mammalian Phenotype Ontology

any structural anomaly of the muscular portion of the wall between the two lower chambers of the heart

Exact source: MP:0010498

Members (78):
- 4933434E20Rik
- Actn4 (actinin alpha 4)
- Adamts6 (ADAM metallopeptidase with thrombospondin type 1 motif 6)
- Atp11a (ATPase, class VI, type 11A)
- B9d2 (B9 protein domain 2)
- Baiap2 (brain-specific angiogenesis inhibitor 1-associated protein 2)
- Baz1b (bromodomain adjacent to zinc finger domain, 1B)
- Bmpr2 (bone morphogenetic protein receptor type 2)
- Brd2 (bromodomain containing 2)
- Calr (calreticulin)
- Capza2 (capping actin protein of muscle Z-line subunit alpha 2)
- Cc2d2a (coiled-coil and C2 domain containing 2A)
- Ccdc39 (coiled-coil domain containing 39)
- Cert1 (ceramide transporter 1)
- Cfap53 (cilia and flagella associated protein 53)
- Cfc1 (cryptic, EGF-CFC family member 1)
- Chtop (chromatin target of PRMT1)
- Cmip (c-Maf inducing protein)
- Cog6 (component of oligomeric golgi complex 6)
- Col4a2 (collagen, type IV, alpha 2)
- Cplane1 (ciliogenesis and planar polarity effector 1)
- Crim1 (cysteine rich transmembrane BMP regulator 1)
- Cxcr4 (C-X-C motif chemokine receptor 4)
- Dhx35 (DEAH-box helicase 35)
- Dnaaf4 (dynein axonemal assembly factor 4)
- Dnah11 (dynein, axonemal, heavy chain 11)
- Dnm2 (dynamin 2)
- Fbln1 (fibulin 1)
- Fgf15 (fibroblast growth factor 15)
- Fgfr2 (fibroblast growth factor receptor 2)
- Fgfrl1 (fibroblast growth factor receptor-like 1)
- H13 (histocompatibility 13)
- Hectd1 (HECT domain E3 ubiquitin protein ligase 1)
- Hey2 (hairy/enhancer-of-split related with YRPW motif 2)
- Hic2 (hypermethylated in cancer 2)
- Lrp2 (low density lipoprotein receptor-related protein 2)
- Mapk7 (mitogen-activated protein kinase 7)
- Matr3 (matrin 3)
- Megf8 (multiple EGF-like-domains 8)
- Morc2a (microrchidia 2A)
- Mybphl (myosin binding protein H-like)
- Nat8f5 (N-acetyltransferase 8 (GCN5-related) family member 5)
- Nkx2-5 (NK2 homeobox 5)
- Nos3 (nitric oxide synthase 3, endothelial cell)
- Odad2 (outer dynein arm docking complex subunit 2)
- Otud7b (OTU domain containing 7B)
- Pax3 (paired box 3)
- Pdgfrb (platelet derived growth factor receptor, beta polypeptide)
- Pierce1 (piercer of microtubule wall 1)
- Plagl1 (pleiomorphic adenoma gene-like 1)
- Psme4 (proteasome (prosome, macropain) activator subunit 4)
- Psph (phosphoserine phosphatase)
- Rala (Ras like proto-oncogene A)
- Robo1 (roundabout guidance receptor 1)
- Rpgrip1l (Rpgrip1-like)
- Rxra (retinoid X receptor alpha)
- Sall4 (spalt like transcription factor 4)
- Setd5 (SET domain containing 5)
- Sh3pxd2a (SH3 and PX domains 2A)
- Shroom3 (shroom family member 3)
- Slc5a7 (solute carrier family 5 (choline transporter), member 7)
- Slit2 (slit guidance ligand 2)
- Smad6 (SMAD family member 6)
- Smarca4 (SWI/SNF related, matrix associated, actin dependent regulator of chromatin, subfamily a, member 4)
- Smg9 (SMG9 nonsense mediated mRNA decay factor)
- Ssr2 (signal sequence receptor, beta)
- Sufu (SUFU negative regulator of hedgehog signaling)
- Tbx5 (T-box 5)
- Tcf7l2 (transcription factor 7 like 2, T cell specific, HMG box)
- Tent5c (terminal nucleotidyltransferase 5C)
- Tgfbr3 (transforming growth factor, beta receptor III)
- Tll1 (tolloid-like)
- Traf6 (TNF receptor-associated factor 6)
- Trappc10 (trafficking protein particle complex 10)
- Trip11 (thyroid hormone receptor interactor 11)
- Tulp4 (TUB like protein 4)
- Xirp2 (xin actin-binding repeat containing 2)
- Xpnpep1 (X-prolyl aminopeptidase (aminopeptidase P) 1, soluble)
